Signaling by FGFR1
Homo sapiens, miEAA, miRPathDB Reactome mature

microRNAs (39):
hsa-miR-1178-3p, hsa-miR-126-3p, hsa-miR-1268a, hsa-miR-1268b, hsa-miR-140-5p, hsa-miR-143-3p, hsa-miR-181a-5p, hsa-miR-200b-3p, hsa-miR-200c-3p, hsa-miR-216b-5p, hsa-miR-218-1-3p, hsa-miR-27a-3p, hsa-miR-302a-5p, hsa-miR-302b-5p, hsa-miR-302d-5p, hsa-miR-31-3p, hsa-miR-365a-3p, hsa-miR-376c-3p, hsa-miR-378a-3p, hsa-miR-429, hsa-miR-433-3p, hsa-miR-4632-3p, hsa-miR-4643, hsa-miR-487a-3p, hsa-miR-503-5p,
hsa-miR-548b-3p, hsa-miR-550a-3p, hsa-miR-584-5p, hsa-miR-585-3p, hsa-miR-622, hsa-miR-653-5p, hsa-miR-6716-5p, hsa-miR-6826-5p, hsa-miR-6846-3p, hsa-miR-6859-3p, hsa-miR-7109-3p, hsa-miR-7973, hsa-miR-9-3p, hsa-miR-96-3p
